Relations of Saccharomyces cerevisiae RPS17B in curated interaction databases, through Pathway Commons

RPS17B interacts with ADA2 (IntAct) [PMID 16429126]; AMN1 (IntAct) [PMID 16429126]; ARD1 (IntAct) [PMID 16429126]; ARF2 (IntAct) [PMID 16429126]; BMS1 (IntAct) [PMID 16429126]; CCL1 (IntAct) [PMID 16429126]; CDC25 (IntAct) [PMID 16429126]; DBR1 (BioGRID) [PMID 24919400]; DSN1 (BioGRID) [PMID 21107429]; EAF1 (IntAct) [PMID 16429126]; EMG1 (IntAct) [PMID 16429126]; ESF1 (IntAct) [PMID 16429126]; GBP2 (IntAct) [PMID 16429126]; ICE2 (IntAct) [PMID 16429126]; IMD3 (IntAct) [PMID 16429126]; IMP3 (IntAct) [PMID 16429126]; IMP4 (IntAct) [PMID 16429126]; KRI1 (IntAct) [PMID 16429126]; KRR1 (IntAct) [PMID 16429126]; LSM1 (BioGRID) [PMID 23222640]; LTV1 (IntAct) [PMID 16429126]; MED1 (IntAct) [PMID 16429126]; MED11 (IntAct) [PMID 16429126]; MED4 (IntAct) [PMID 16429126]; MED6 (IntAct) [PMID 16429126].
RPS17B interacts with MED7 (IntAct) [PMID 16429126]; MED8 (IntAct) [PMID 16429126]; MKS1 (IntAct) [PMID 16429126]; MRPS28 (IntAct) [PMID 16429126]; NAB2 (BioGRID) [PMID 19840948]; NAF1 (BioGRID) [PMID 15798213]; NOB1 (IntAct/BioGRID) [PMID 16429126]; NOC4 (IntAct/BioGRID) [PMID 12150911, 16429126, 28244370]; NOP14 (IntAct/BioGRID) [PMID 12150911, 16429126]; NOP56 (IntAct) [PMID 16429126]; NOP58 (IntAct/BioGRID) [PMID 12150911, 16429126]; PIN4 (IntAct) [PMID 16429126]; PNO1 (IntAct) [PMID 16429126]; PWP2 (IntAct/BioGRID) [PMID 16429126]; RAI1 (IntAct/BioGRID) [PMID 16429126]; RCL1 (IntAct) [PMID 16429126]; RPF2 (IntAct/BioGRID) [PMID 21926967]; RPL10 (IntAct) [PMID 16429126]; RPL13A (IntAct) [PMID 16429126]; RPL18A (IntAct) [PMID 16429126]; RPL27A (IntAct) [PMID 16429126]; RPL28 (IntAct) [PMID 16429126]; RPL3 (IntAct) [PMID 16429126]; RPL30 (IntAct) [PMID 16429126]; RPL35A (IntAct) [PMID 16429126].
RPS17B interacts with RPL36A (IntAct) [PMID 16429126]; RPL38 (IntAct) [PMID 16429126]; RPN1 (BioGRID) [PMID 18757749]; RPS13 (IntAct) [PMID 16429126]; RPS17A (IntAct) [PMID 16429126]; RPS20 (IntAct) [PMID 16429126]; RPS3 (IntAct) [PMID 16429126]; RPS5 (IntAct) [PMID 16429126]; RRP12 (IntAct) [PMID 16429126]; RRP9 (IntAct) [PMID 16429126]; SEC63 (BioGRID) [PMID 22940862]; SGF29 (IntAct) [PMID 16429126]; SLF1 (BioGRID) [PMID 22271760]; TIF1 (IntAct) [PMID 16429126]; TSR1 (IntAct/BioGRID) [PMID 16429126]; UTP15 (IntAct) [PMID 16429126]; UTP18 (IntAct) [PMID 16429126]; UTP20 (IntAct) [PMID 16429126]; UTP4 (IntAct) [PMID 16429126]; UTP6 (IntAct) [PMID 16429126]; VPS29 (IntAct) [PMID 16429126]; VPS35 (IntAct) [PMID 16429126]; YAP1 (IntAct) [PMID 16429126].